# Hypoalphalipoproteinemia, Familial

Organism: Homo sapiens
Source: Harmonizome dataset DisGeNET Gene-Disease Associations
Set type: disease
Association: gene-disease associations curated from genetic association studies
Measurement: genetic association by data aggregation from genome-wide association and other genetic association studies

Genes (17):
ABCA1, ABCB5, ABCB6, ALB, APOA1, APOB, APOC3, ATXN2L, CETP, GPR162, HEATR6, JPH3, LCAT, LPA, NIPSNAP3A, NIPSNAP3B, VDR

Link: https://www.disgenet.org/browser/0/1/0/C1704429
